Organism: Rattus norvegicus
Source: miEAA, miRWalk GO mature

microRNAs (6):
rno-miR-15a-5p, rno-miR-16-5p, rno-miR-199a-5p, rno-miR-290, rno-miR-322-5p, rno-miR-98-5p

microRNA set: GO0051301 cell division
